# negative regulation of cardiac muscle tissue regeneration

Organism: Bos taurus
Source: Gene Ontology annotations
Aspect: biological process
Evidence codes: IEA electronic annotation

Any process that stops, prevents or reduces the frequency, rate or extent of cardiac muscle tissue regeneration.

Genes annotated directly (1):
- CDKN1A (cyclin dependent kinase inhibitor 1A): involved in, IEA

Identifier: GO:1905179
Synonyms: down regulation of cardiac muscle tissue regeneration; down-regulation of cardiac muscle tissue regeneration; downregulation of cardiac muscle tissue regeneration
Parent terms: is a negative regulation of developmental growth; is a regulation of cardiac muscle tissue regeneration
Regulates: negatively regulates cardiac muscle tissue regeneration
